GO term: astral microtubule organization
Species: Sus scrofa
Database: Gene Ontology annotations
Description: A process that is carried out at the cellular level which results in the assembly, arrangement of constituent parts, or disassembly of astral microtubules, any of the spindle microtubules that radiate in all directions from the spindle poles.
Identifier: GO:0030953
Synonyms: astral microtubule organisation
Parent terms: is a spindle organization; is a cytoplasmic microtubule organization
Aspect: biological process
Evidence codes: IBA biological aspect of ancestor; IEA electronic annotation

Genes annotated directly (2):
- TACC1 (transforming acidic coiled-coil containing protein 1): involved in, IBA
- TACC2 (transforming acidic coiled-coil containing protein 2): involved in, IBA

Genes annotated directly: involved in, IEA (8):
NUMA1, MISP, PLK1, RAB11A, TPPP, KPNB1, EZR, LIMK2
